GO term: ribosomal small subunit biogenesis
Species: Escherichia coli K-12
Database: Gene Ontology annotations
Description: A cellular process that results in the biosynthesis of constituent macromolecules, assembly, and arrangement of constituent parts of a small ribosomal subunit; includes transport to the sites of protein synthesis.
Identifier: GO:0042274
Synonyms: ribosomal small subunit biogenesis and assembly
Parent terms: is a ribonucleoprotein complex biogenesis; part of ribosome biogenesis
Child terms with annotated genes: ribosomal small subunit assembly (19); maturation of SSU-rRNA (8)
Aspect: biological process
Evidence codes: EXP inferred from experiment; IBA biological aspect of ancestor; IDA direct assay; IEA electronic annotation; IGI genetic interaction; IMP mutant phenotype

Genes annotated directly (8):
- rpsD (30S ribosomal subunit protein S4): involved in, IBA
- rbfA (30S ribosome binding factor): acts upstream of or within, IGI with rsmA PMID:23387871; IMP PMID:23611982; IGI with infC PMID:31728529
- rsgA (ribosome small subunit-dependent GTPase A): acts upstream of or within, EXP PMID:18223068; IMP PMID:21303937 | involved in, IEA
- rimM (ribosome maturation factor RimM): involved in, IEA
- ybeY (endoribonuclease YbeY): acts upstream of or within, IMP PMID:20639334
- era (30S ribosomal subunit maturation GTPase Era): acts upstream of or within, IGI with rbfA PMID:16825789; IDA PMID:20188109 | involved in, IMP PMID:12753192; IEA
- lepA (30S ribosomal subunit biogenesis factor LepA): acts upstream of or within, IMP PMID:28096346
- rimP (ribosome maturation factor RimP): acts upstream of or within, IMP PMID:19150615 | involved in, IEA

Further genes annotated to more specific terms (18):
- rimJ (ribosomal-protein-S5-alanine N-acetyltransferase)
- rng (RNase G)
- rnm (RNase AM)
- rpsA (30S ribosomal subunit protein S1)
- rpsB (30S ribosomal subunit protein S2)
- rpsC (30S ribosomal subunit protein S3)
- rpsE (30S ribosomal subunit protein S5)
- rpsG (30S ribosomal subunit protein S7)
- rpsH (30S ribosomal subunit protein S8)
- rpsN (30S ribosomal subunit protein S14)
- rpsO (30S ribosomal subunit protein S15)
- rpsP (30S ribosomal subunit protein S16)
- rpsQ (30S ribosomal subunit protein S17)
- rpsT (30S ribosomal subunit protein S20)
- rpsU (30S ribosomal subunit protein S21)
- rsmA (16S rRNA (A(1518)/A(1519))-N(6)-dimethyltransferase)
- tmcA (tRNA(Met) cytidine acetyltransferase)
- yhbY (ribosome assembly factor YhbY)
